Organism: Danio rerio
Source: FishEnrichr library Phenotype GeneRIF
Set type: genes linked to the term through PubMed papers that mention both

Genes (13):
ogg1 nanog ccdc80 cdh2 cyp26a1 irf6 fli1 nr3c1 192346 etsrp aldh1a2 her1 ripply1

Gene set: primary germ layer
